Organism: Homo sapiens
Source: Harmonizome dataset JASPAR Predicted Human Transcription Factor Targets 2025
Set type: transcription factor
Association: target gene-transcription factor associations predicted using known transcription factor binding site motifs
Measurement: association by computational motif search

Genes (1925):
RUNDC3B, ZKSCAN3, AKR1C1, H4C15, CYP4F11, PRPS1L1, RASSF8, CRLF2, ASDURF, RGPD3, H3C7, MAGEL2, RNASE7, NLRP4, FAM25G, VEPH1, TRIM54, SNX10, SLC38A1, ZNF679, PMEL, RNASE1, CFAP46, GTF2IRD1, CCL5,
ASMT, AKAP17A, FCGR1A, ZNF606-AS1, LILRA6, ACTBL2, SELENOP, MRGPRX4, DMTF1, MRLN, CEACAM21, LRRC28, HPX, TTR, ANKRD42-DT, MMP12, OR12D3, GLIS3, SETD4, DKK4, HLA-DQA1, ETDC, KIR2DL4, IFNK, HRNR,
C1QTNF1, POGLUT1, RGL4, SERPINA6, OR4F17, DLC1, LY9, H2AC11, PNKD, KRTAP5-11, CDC42EP5, GTPBP6, CYP3A7-CYP3A51P, LBP, IL1RN, EMILIN2, ZNF705A, DUSP28, LOC100996750, LYST, FCRL6, ZFYVE26, SPNS1, RNF148, HSPB3,
PCDHA9, POU5F1B, OR2T5, PITRM1, OSBPL10, CDC73, PTPMT1, NANOS3, FRMPD2, GBP7, SLC9A8, OR8B4, PLP2, OTULIN-DT, CACNA1D, SGK3, ARID1B, TRIM6-TRIM34, GCLC, FBF1, GPD2, YIPF1, MAPRE2, WDPCP, DNASE1L3,
SLC22A14, OR5AR1, TMIGD3, MICALL1, FAH, CDCA4, GLO1, CCL20, KRTAP6-3, KCTD11, IQCF1, CD22, PADI1, CD300E, LRRCC1, ASB11, SPDYE2, CNKSR2, ATAT1, PBDC1, LGSN, SPDYE1, TINCR, PXYLP1, DIO2,
LRRC43, DNAJC10, SGCD, SGCA, LPXN, ZNF613, YAE1, SPRR1B, GAGE12B, SEM1, COL10A1, HNRNPCL4, RGS18, PROK1, HLA-G, DUT-AS1, PMPCB, PBX1, KRTAP13-3, SCYGR5, ARMCX5-GPRASP2, CHAMP1, FABP9, HTATIP2, DDX46,
CDH19, BEST4, TCP10L, NLRP2, DIS3L, EIF5AL1, TMEM39A, LSM14A, IGSF23, XAGE1A, BTN3A3, STATH, MCM7, CEMIP2, MSANTD4, DTX2, RBM3, OR9I1, DEFB103B, TTC23, TRAPPC8, BZW1, DEFB104B, TACO1, OR10H1,
LRIT2, CLEC6A, CHI3L1, NCAN, PDE4C, OR4A5, NPIPB6, MYH16, PDE8B, COX8A, RPS24, TBC1D3I, GOLGA8T, GOLGA8Q, GOLGA8N, GOLGA8J, ITIH2, RPS6KB2, GALNT15, FAM81B, NEU2, BCL2L1, SLC25A16, BPY2C, RBAK-RBAKDN,
RAB43, SLTM, RNF125, SH2D3C, ACTL7A, GET4, PRR20E, ZNF562, DDHD2, NPIPA5, CCDC70, UBC, KRTAP4-9, STS, MYZAP, RELA, TMEM156, SOCS4, TMEM150B, FGF13, KRTAP5-7, BABAM2, CD109, TMEM144, LEKR1,
KIR2DS4, CDH6, CCRL2, SLC38A8, OR2T6, RAET1E, ATG101, PIK3C2G, IBSP, NUP35, AKR1E2, PRAMEF26, TRAPPC3L, OR4D6, TPBG, LRIF1, SERPINB8, TIMP1, EXOG, TEX47, TET2, IL23A, SYT14, CCDC30, FAM184A,
NPS, ADH1B, CLU, OTOL1, NXF3, ZNF165, C2CD5, GKN1, SCARA5, DEFB135, FUCA2, GARIN1B, RPS3, CAPN2, TMEM265, PCGF5, MMP13, SNX29, NPIPB2, PDCD1LG2, OR5A1, DHX34, MOGAT1, CIMIP1, TNIP1,
KRTAP22-2, KLHL40, CRISP2, MMP25, COL17A1, RGS9BP, PPP1R21, NLRP2B, ENTHD1, TAFA2, ZBTB16, NRXN1, CLN8, SCPPPQ1, RNPEPL1, ABCA13, IL6R, SMIM10, IFNA7, IFNA17, SLC6A17, TULP2, GABARAPL1, AP2B1, SIGLEC10,
IL31RA, CELA2B, ABCB4, MYO3B, ABCC2, RDH13, ZNF311, CRISPLD1, SAXO5, TAS2R10, PSMB11, UPP1, REXO2, SNAP25, NCR1, SLC22A16, OAS1, CYB5R2, HKDC1, SPDYE2B, LYPLA2, DDI2, CPA4, ERCC1, LRIT3,
LRRC53, OR5AS1, GPR87, DNPEP, SPACA7, CEACAM6, MINAR2, OR5BS1, CLDN12, RHOD, MAGEB5, FAM107B, CRIPTO3, SAMD13, CA1, RPS27, MYLK3, ANO3, TNFSF13B, ADH1A, UBE2NL, OR11H6, MGP, OR2B3, RAB19,
F8, INF2, LIMS3, FXYD2, CSNK1G3, SCGB1D2, CORO7-PAM16, TRIM40, GSTO2, IL26, GSG1, LGALS9C, SLCO2B1, KLC1, CEP295NL, NANOGP8, LACTBL1, HBZ, TRIOBP, CD63, GJA9, DRC8, WBP2NL, MFAP4, PLB1,
MMP27, ZAN, CLEC12A, ACOT9, ACMSD, PPM1B, PCNX2, AURKB, CTNNA2, CALHM6, VPS72, MCTP2, GPR149, NWD1, PRDX5, TYRP1, UBE2E3, OGT, LGI3, PRKD1, ITM2C, SCYGR10, THOC6, SRI, AKR1B10,
LCE3B, OR1D2, OR7D2, SLFNL1, BRMS1L, SCYGR4, VPREB1, NLRP1, SPATA31A3, TRMU, LCP2, UTP3, PCED1B, ADGRE2, SLC25A23, APOBEC1, DSCAM, PIKFYVE, OR10G8, KLKB1, TAC4, ZBTB47, ASIC1, PPDPFL, TRIM64C,
SOAT1, FGF1, QTRT2, NDUFA2, ARPIN-AP3S2, CYP3A5, EPN3, BBC3, HRC, OR52B2, UCP3, JAKMIP2, PRDM9, ZNF41, PLAC8, OR6K3, RNF32, CAMLG, RPL36, PLEKHM3, LOXL2, RNASE9, CELF5, BTNL3, SPACA5B,
PILRA, OR4K14, OR8K3, ZNF891, ZNF10, OR14A2, SLC10A2, AK4, NAPG, EEF1AKMT3, MIURF, FABP3, NETO1, KIF1C-AS1, FSHB, OR2T11, PM20D1, HSD17B3, DMAC1, CD70, CBLL1, IL36G, PGC, TEKT5, OR10X1,
LGALS12, EID3, SLC25A15, OR4K15, CNEP1R1, NFE2L1, WDR7, SERPINB5, SFT2D2, UBASH3A, MS4A5, TIPARP, MYOCOS, SPATA31D4, SPATA31D3, SND1, RSPO4, CSF2, LRRC2, ZNF146, IGF2R, ZNF587, TMEM272, BPNT1, DEFB108B,
P2RY10, FAM167B, TRIM13, NT5C1B-RDH14, IL3RA, ARHGEF6, TNFSF11, ARL8B, IRAK3, VPS25, GOLGA6L22, GOLGA6L25, KRT13, HTR3D, PCDHA6, ZFP91, POSTN, ZNF83, OSGIN2, CYB5B, SLC61A1, LIPN, AZIN2, STT3A, EFCAB10,
OLR1, TFEC, APOL5, ZMAT2, MPP2, CTSE, ABRACL, ARHGAP9, ZNF317, CCDC152, TMEM67, INSL5, GPR82, PPARGC1A, TRAF3IP2, GPR65, FMC1-LUC7L2, BORCS7, S100A2, TRPS1, FRMD8, CLEC3A, MIA, TAS2R3, CCDC32,
FFAR3, ZNF226, AMOTL1, SMIM20, GFRAL, TXNDC2, AREG, MYH1, S100A7, NPIPA8, GOLGA8H, KXD1, MAGEA8, LIPG, PATE3, OR8G5, FABP1, MMP1, CCDC9, ADPGK, OR4F29, OR4F21, OR4F16, SAMD9L, BPIFA2,
GABRR3, VRK2, MGAM2, CPA6, TSBP1, SPTBN4, FAM3D, GLRA3, GYG2, GABRA5, RERGL, FSCB, GTPBP1, UGT2B11, DNAJB6, CSNK2A3, B3GALT5, KLRK1, KDM4A, DIDO1, ASL, FXR1, PLPBP, TMEM270, MYRFL,
PRR9, TCHH, SLAMF9, NHERF2, ADAM29, DAND5, OR4A16, VCY1B, DDA1, NOMO3, NOMO1, MT3, ABRAXAS1, TNMD, SLC15A5, GAD1, URAD, KRTAP20-1, ANXA1, ZNF614, SSU72L3, SSU72L5, KIF4A, SPSB2, SLC6A18,
ZFYVE16, INKA1, ZCCHC4, UBTFL1, GOLGA6D, GOLGA6B, TOMM40, AWAT1, OR10H4, A1CF, ZNF234, CPNE2, DUSP13B, TRIM72, GRAMD1C, AGO4, COASY, RNF138, NBPF19, OR4Q2, GPHRA, TCEANC, DYNLT4, CTRB1, KRTAP19-5,
DNM3, ETS2, MAP1LC3A, PLEKHG4, TAC1, DISP1, YJU2B, VIT, KRTAP9-2, CD84, PAEP, SERPINA12, FLNC, TDRD3, SEMA3C, CSF1R, SYP, NUF2, SERPINE1, MSANTD3, SPATA21, ERI1, OR10R2, PRAMEF6, PRAMEF9,
FER1L6, APOC3, LGALS7B, UGP2, TOM1L1, DOP1B, MGAT5B, CCL23, KRTAP5-10, XAF1, MMACHC, CRKL, MUC22, CYP2R1, SLC18B1, RSL24D1, RPN2, DGCR6L, SRPX2, FKBP2, PCDH17, HTR1E, LRRFIP2, CALHM3, TRIM9,
MAPK13, DYRK1A, ATP1A4, SNRNP200, GNB5, RUNX2, ZNF397, DEFB130A, DEFB130B, KIAA1210, LY6K, PRAMEF11, PRAMEF4, FKBP1C, RPL39L, SMR3B, TEX13D, PTPN11, SLU7, SRD5A3, TEX264, CLK4, NME1, HSBP1, PVRIG,
IFNA21, TMEM219, DUSP14, SBK3, TFAP2B, PARP14, KRTAP9-8, KRTAP9-4, OVCH2, OR2AJ1, ZNF782, SPEM2, MLLT11, TTC21B, SBSN, GTF2H2C, IFNA2, ZNF324B, SLC67A1, OR10G7, AP4B1, ESYT3, SLC2A14, MMP9, KCNMB3,
KRTAP21-3, SHISAL1, IL17B, SYNPO2L, TAFAZZIN, ARL14EPL, UGT2A1, PTGDR, TNFRSF8, TTLL8, VTI1A, CPNE5, TMT1B, ZNF185, ZNF623, HHIPL2, HPS5, KLK2, OR51T1, CD6, PPA2, ANKFN1, MINPP1, TMEM106A, CLCA2,
ZSCAN4, ATP23, WFDC6, NAT8, CCDC22, MS4A7, MS4A14, RPP21, OR6A2, MYT1L, CCDC160, ZG16, RHOBTB2, GOLGA8R, GOLGA8O, MANEA, TAS2R42, EMP1, NOX3, NDUFA9, AKAP3, CPO, IFNA4, IFNA10, THBS1,
CDC42SE2, ZP4, C5AR2, ARMCX1, SPRR3, KRTAP9-3, TCP11, GMCL1, TIMM10, FGB, RTN3, FAM90A1, COX7A2, CAPN6, KHNYN, CPNE8, ZNF578, DPY30, CCL15, RND3, DRP2, MGMT, GBE1, SLC25A21, ASAH2,
UVSSA, OR1S1, METTL9, HEPH, OR56B1, PARVA, CLEC7A, SNX20, TAF11L11, COBLL1, SFI1, NPIPB8, IFTAP, FAM133A, OPALIN, PTHLH, ALDH3A2, MDH1B, FASTKD2, KLHL41, SEC23B, SLC6A14, RYR1, EIPR1, POLR1H,
SH3RF2, CLDN2, CSNK2A2IP, ST3GAL3, EPC2, KLHL9, HINT3, GTF2I, ANXA8L1, OR8S1, GSPT2, TRIM51G, TSC1, ADAMDEC1, HMGXB3, TMEM102, ATP6V1F, SLC35G2, NR5A2, SAP30BP, RECQL5, DDR2, IQCJ-SCHIP1, IQCJ, STIM1,
SPANXN1, SPANXA2, SPANXB1, CFAP44, CNOT6, RHOBTB3, PF4V1, OR8B8, ANXA13, SPATA12, KRTAP22-1, TTC12, BRIP1, MGST2, ELK4, CDR2L, RUSC2, KRTAP3-2, IFNA6, KCTD18, LMTK2, SACM1L, RAB11A, LDHC, TIMM50,
DHCR7, CHST11, GPNMB, RFC5, BPIFC, TRIM38, KDM4C, OR8G3, DUSP21, MAGEA10, FLG2, SLC10A5, OR4Q3, ATP6V1B1, ARSF, ARHGAP10, RTF1, MRPL33, H3-3B, LMO3, CEACAM20, ADORA2A, ZNRF2, TRIM48, SCGB2A2,
LRRN4CL, PRNP, OR51E2, OR51C1, CCNI, RNF151, PECAM1, SERTAD1, SLC35E4, MFF, MAPRE1, CDSN, OR8B3, CDX2, TXNDC9, EQTN, ATP10A, NDUFB9, IL32, ABCG1, SEMA4B, BPGM, GPR34, CFAP141, SERTAD2,
SLC35A5, SNTN, ZEB1, KRTAP19-8, TAS2R1, RBM33-DT, NFKBIL1, CDK10, CDK5RAP3, OR4C45, FYCO1, UCN2, NEU3, ARL14, SSU72L2, SSU72L1, SSU72L4, PIK3CG, ADSL, LIN28A, STOML2, ADH7, VWA2, HLA-B, RLF,
FAM219B, ITPKC, SRRM1, PLA2G4B, GTF2IRD2B, RIMKLB, LILRB4, HPGD, CAMK4, PLPP6, KIAA0408, NGF, CALHM4, BBX, AGPAT1, SSTR2, DCAF4L2, SFTPB, PTS, ANGEL1, DDX60L, STX19, ARK2N, ZNF429, BHLHA9,
SLC19A1, VGLL4, ARSG, IRF2-DT, RPA4, STARD10, CHD1L, FMO5, ITGAD, SCAMP3, EGFL6, SFTPC, REG4, DPF2, IL9, RPAP3, PTPRA, PRAMEF17, PPA1, ICE1, SIGLEC11, SASH1, OR10G4, NRBP1, SNAPC5,
SGCG, NR1H3, PLCB1, DIPK2A, DAW1, HNRNPR, GFI1B, DCSTAMP, SUCLG2, YPEL5, HEATR4, TMA7B, TRAPPC6A, BLOC1S3, SDR42E1, PCNX4, MYO1B, TMEM247, USP50, WDR3, MYH8, SUV39H1, NPM1, KRT28, SNX13,
APOA5, CCDC187, TIMP4, TRIM65, LY6S, MTMR11, TBC1D32, PRR23D2, OR52N4, AEBP1, FRG1, ABCF3, BCO2, BTBD16, CD36, DNMBP, OR4C6, OLFM4, FLII, LCA5, AQP2, AQP3, ANTXR2, FAM181A, RPL26L1,
S100A11, PAGE1, SNRPA, SCYGR2, FAM227A, CBY1, GALNT18, ACO2, ELF3, SMR3A, NTPCR, AGXT, ATF7IP2, SELE, CCL7, FANCM, DTD1, DNAJC5, ZNF596, PDE6H, BASP1, CLVS1, EEF1A1, OR2AK2, ERVFRD-1,
SCGB1D1, KIF20B, LILRA1, GKN2, OR4F15, CCDC198, QTMAN, INSIG1, ODAM, MRPL37, DEFB136, TMEM260, BAX, PLOD3, PRAMEF7, NAB1, SPSB1, CDKL1, C1D, RIMBP2, CLDND1, SMOX, GPR35, TMEM220, SELPLG,
NIP7, OR10K2, LELP1, PTGIR, OR10A7, SYVN1, CLCF1, DENND6B, TIPE3, ALOXE3, MDM2, PGRMC2, PIAS1, PEDS1, SNX27, CASP14, PTRH2, CBY3, IL22RA2, REG3A, RPL19, IFT43, STAC, MRPL41, CAPSL,
SPPL2A, LZTS2, FBXO28, DNAI7, PLEKHG6, EIF4EBP3, GPRC5C, OR10A3, TRIM43, PIGU, IL19, TLDC2, ZDHHC1, CHGA, RAB9B, DDR1, TCAP, ST3GAL4, HSPA13, CCDC141, DEFB116, CPLX2, FAM240B, TINAGL1, OC90,
CDKN3, SMCR8, FMO1, TTK, CDK7, MRO, MYO16, RPA3, FBXO9, SNIP1, NXF1, NDUFB4, TAS2R4, GABPB2, CDC42SE1, SLC44A5, RASSF3, SPINK1, IPO5, AMMECR1, GNG5B, P2RY2, FCRLA, SPATA32, A2ML1,
CSRNP3, NOL12, SATL1, ZNF711, ETFRF1, BUB1B-PAK6, SNX12, TAAR2, SH2D1B, PDGFD, ZNF714, BMAL1, FGFRL1, GPRIN1, P2RX7, CUL5, TRIM46, WWOX, CCNB2, NLGN3, CHMP2B, PCDHGC3, SEPTIN4, ZNF549, SULT1A1,
CXCR5, CGNL1, SELENOI, HSF2, RCCD1, RNF182, TPTE, LRRTM3, GUCY2C, SOD1, FHAD1, PSAPL1, ANTXRL, EML6, OTOGL, EIF4A3, TECPR2, CINP, FAM236A, PNRC1, ZNF512, ZNF567, LPP, GGH, CD53,
PHOX2A, NUDT10, FBLN7, CES4A, CCR5, SCD, KRTAP19-1, LCE2D, CYLC2, PRAMEF1, CENPI, CTCF, OR10Z1, ESPL1, SAA4, AADACL3, ANKRD20A1, TCEAL2, KIR2DS2, TBC1D3G, IDH1, HTR3E, PRMT8, FXYD4, BBS2,
STMN2, TRIM63, HTR3B, HPRT1, PLGLB1, GUCA1C, RGS8, BLOC1S5, NUCKS1, UGT2A3, SLMAP, ITPRID1, NOX5, TMPRSS6, DCTN3, SLC22A9, ZNF664, RBCK1, RNF224, MFAP2, DMD, LPL, STK17A, SOFU1, SCYGR3,
PSMD14, SIGLEC12, CC2D1A, EMCN, GPR32, CFAP77, CD163L1, PRC1, ARHGAP33, ZNF282, TOMM20L, ADAMTS12, KRTCAP2, TBC1D3, TBC1D3B, ZNF747, SLN, PXT1, LIPK, UQCRB, FASTKD5, TCF7, NTS, BMPER, MRPS26,
PROZ, TBC1D13, MSTN, CTAGE8, DUSP12, GPN1, KIR3DL3, GUCA2B, OSTN, LNC-LBCS, KIFBP, SLC26A7, SLC8A1, SEC14L6, IFITM3, TPST2, MZB1, IMPACT, PCDHA4, CXCL10, NAP1L2, ADGRA1, HBD, FGF5, KGD4,
HMGCS2, RTN4, NLRX1, PRPH2, TRDN, MXI1, SLC22A7, DCLRE1B, PHF6, VSIG4, RFLNB, PTGFR, TAS2R30, GALNT17, AGTRAP, BTBD8, ERVW-1, LIM2, GDAP1L1, IQCF6, ZNF365, MYBPHL, TSPAN32, SLC20A1, ZNF140,
ZMYND12, PPCS, SPMIP2, ITPRIPL1, MRPS35, SCYGR7, MRPS16, CHID1, PEMT, KLK12, AK2, AFF3, VPS13D, F5, ZNF674, CRCT1, ABHD5, SLC6A7, SMARCAD1, MAML2, PLOD2, TPST1, MT1HL1, LDLRAD2, MBOAT4,
OR4N5, RPEL1, LRRC71, HERPUD1, CD200R1, VWA5A, CRK, EIF6, ZDBF2, F12, ANKRD54, CLDN25, CNGA3, ITGA2, BICRA, UGT1A7, KPRP, OR4D11, ZNF441, SPRR2G, DHRS9, TINAG, GEMIN2, TGFB2, NT5DC4,
PRR19, CHMP4B, INPP1, PSKH2, ITGAX, PKHD1, ST18, STK11IP, SPTA1, OR1B1, GRAMD2B, NANOG, CCL17, CNPY3, ZNF267, AKR1B15, CCDC192, PGM1, SPATA31G1, OR10W1, UCHL5, EHF, CRHBP, PRAM1, PPEF2,
VCX, DEFA5, OR7D4, KRT15, PRPF38B, USP25, KLHL38, EPS8, SRFBP1, TTLL2, CHD9NB, TSR2, KLRC3, HMHB1, DRC1, AGO3, OR10G6, PRRC2C, ZFYVE19, EXO5, ARCN1, MAGEA9B, MEI1, RINT1, WDR82,
NCKAP1L, KRTAP2-2, FLNB, PRAMEF33, CKMT2, PLS1, DNAJA3, TENM2, ARHGEF15, ASPN, JCHAIN, MCPH1, RTN4R, TRRAP, STAMBPL1, NKAPD1, TRHDE, SERPINH1, CSF1, CYP4B1, TMLHE, PEX2, DUSP11, CCDC86, CD101,
ATP5IF1, APOE, AGTR2, TEX44, ABCA10, NDFIP2, CLEC18B, TAL2, FGF7, STAM, ATG7, NKIRAS2, SLC25A52, TMEM126B, SLC48A1, GGA2, GBP6, CLDN18, STEAP2, PRAMEF15, WFDC13, TRIM49B, TRIM49C, ZNF25, ARF5,
RGS21, IL17D, IFNG, MTAP, RPRD1A, CHURC1-FNTB, WASL-DT, OR9G9, PITHD1, MSS51, DENR, OR1M1, DAD1, NUP214, RBM6, FAM180B, CADPS, FAAP20, ODF2, AP2S1, OR6Y1, OCM, G3BP1, TMC7, TMEM214,
ICAM2, OR52E1, ZNF474, ZNF475, OR52E8, CD38, FASLG, IFNB1, OR8U3, CD226, PPP2R5D, PIP5K1A, NFILZ, TIPIN, RGPD1, ZNF605, CHFR, RPS26, GPSM2, CXCL17, IFI44, STK39, GCNT1, DAG1, RER1,
SMPD1, STPG1, DNAJB2, FFAR2, VCX3B, GIMAP1, GIMAP1-GIMAP5, PCDHB5, NAA20, NEDD9, KLK5, SLC71A2, NASP, ANKRD53, OR2C3, UMOD, PLIN4, DYNAP, CBR3, HYAL4, STAT4, OR5B2, STYXL2, AMZ1, FPGT-TNNI3K,
CDK15, STRADB, SYT12, VWA7, ZNF343, TXNL1, CNGA2, PP2D1, PRELP, RBBP6, RASA2, GALNTL6, TMEM235, VAMP4, SIRAL2, SEC61A1, LSMEM1, CLRN1, SYNE4, SF3B6, COX4I2, FAM110B, CFB, SLC29A3, CCDC178,
MDFIC, OR51D1, DGKB, SMAP1, DEFB134, NFIA, FSD2, FPR3, DCBLD1, MYADM, TEK, ATOX1, DEFB107B, RBBP8, BRWD1, TMEM216, ALG1L2, GPD1L, LSM12, ZNF862, SYT16, RNASE6, ATG9B, ZNF440, CUZD1,
CEP97, TM9SF2, UTS2, HOXA2, RAB17, TM9SF4, OR5T1, BNIP3L, OR51A7, BSND, GOLGA6L2, PFN2, COLEC11, LUM, CASR, VTA1, SEMA6A, GSTA1, NPIPA2, NPIPA3, CARD14, IQUB, INAVA, TRIM39, RLN3,
ELP3, NBPF4, SCN2A, KCTD5, TOR3A, CBLIF, OR14L1, GPR152, GJB5, TMEM87A, ACTR3B, SPATA45, EDDM3B, SH3D19, RAB42, CBY2, SEPTIN5, PCBP4, DKC1, AXDND1, OR12D1, NLRC4, STXBP5L, SLC25A31, ACTR8,
TRPV1, EIF5, MAGEC3, C1GALT1, ZNF19, SPTSSA, MKS1, KRTAP4-8, DRC9, GIPR, KLF9, GLOD5, TBX21, FBXW10B, FYB1, STON1, VXN, ADRA1A, MRRF, SERPINA2, CLDN10, SSX4B, ARHGEF39, STARD9, KAT5,
CLDN4, TMOD4, ZNF197, SPMIP11, SEC24A, ZNF157, NLRP3, IL12RB2, TPRA1, JMJD6, RPS27A, PACRGL, SLC34A2, ANAPC7, OPN1MW3, PDPK1, RIPK2, OR2L13, GNA12, TMEM179, IQCN, MCMDC2, AZU1, PGA3, SOX17,
EDRF1, SLCO1B1, PTPRU, UGT1A10, TELO2, EBLN1, ADIPOR2, PARS2, GGCX, CCT2, SCEL, EMC1, NOLC1, CD3D, SLC25A36, SYAP1, SLC2A9, ARID5B, OR4D2, WIPF2, TRAM1L1, CST4, GNA11, TMEM176A, FBN2,
AMPD1, TEN1, MANBAL, SPMIP9, TUBGCP5, SLC25A10, CYP2S1, PRX, SLC7A8, KCTD7, SLC4A3, RPTOR, BBOX1, DNAJC15, EIF2S1, CCDC157, SLC31A1, ATP5MGL, KIF2C, PIK3R6, FBXO47, NAA30, GPR151, RAD50, IFNL2,
ANO10, ATP10D, LETM2, TRIM24, LYVE1, RHNO1, SPATA17, NDUFC2-KCTD14, TTC39C, SNRNP40, ZBTB34, GOLGA6C, GOLGA6L9, GOLGA6L4, ZNF821, GIMD1, RBM45, UBR3, MPZL2, RNF41, ZNF571, CAPN9, CPE, OTOA, INSYN2B,
PRTN3, NFATC2IP, STK32A, RBM5, QTRT1, CCDC117, PRSS58, LRRC61, STAG2, BCL11B, SIGLECL1, SPATA31F1, ZFY, KLHL42, MUC21, TMEM201, DEFB126, MAGT1, PDSS2, OR11H7, GPATCH2L, ERLN, PIP5KL1, HSFY1, GDA,
DLEC1, DNAJC8, FHIP2B, ZNF518A, SENP8, ZNF346, UIMC1, COL3A1, ATP10B, CCAR1, ZNF761, MIOS, KLC3, CPSF2, KCTD16, EPHA3, ORM1, MAGEB17, RPL37A, RPL3L, ATP6V1E1, CLCA1, AZIN1, OR51L1, ATG10,
NELFCD, NCK2, NCKAP5, MORN3, BRPF3, OR3A1, ZNF738, BCAS3, OR10G3, LTA, ADRM1, TRAFD1, SLC38A6, INO80C, GARIN5A, IRGC, ATP2B4, OR2G3, OR4C12, OPTN, IGSF22, ERC2, TMEM52B, OR5K4, NANS,
PPP1R12B, PPARD, OXSM, FASTKD4, GNAO1, ERVV-2, CHRNB4, OBP2A, CNMD, OR6N2, MYH10, EPX, APLP2, SYCE2, ANKRD2, ZSWIM5, ALKBH7, TXLNG, OASL, CTR9, PKD1L2, RXFP2, YJU2, COPS5, RNF169

Gene set: FOS::JUND
Link: https://jaspar.elixir.no/matrix/MA1141.2
